Organism: Rattus norvegicus
Source: Gene Ontology annotations
Aspect: molecular function
Evidence codes: IBA biological aspect of ancestor; IEA electronic annotation; ISO sequence orthology; ISS sequence or structural similarity; TAS traceable author statement

Genes annotated directly (12):
- Cobll1 (cordon-bleu WH2 repeat protein-like 1): enables, IEA
- Tmsb10 (thymosin, beta 10): enables, TAS PMID:1744129; IEA; IBA
- Myl4 (myosin, light chain 4): enables, IBA; ISO
- Tmsb4x (thymosin beta 4, X-linked): enables, IEA; IBA; ISO
- Cd200r1l (CD200 receptor 1-like): enables, IEA
- LOC120095326 (thymosin beta-4-like): enables, IEA
- Pfn4 (profilin family, member 4): enables, IBA
- Tmsb15b2 (thymosin beta 15B2): enables, IEA; IBA; ISO
- Twf1 (twinfilin actin-binding protein 1): enables, IBA; ISO
- Abitram: enables, IBA; IEA; ISO
- Prkce (protein kinase C, epsilon): enables, ISS; ISO
- Cobl (cordon-bleu WH2 repeat protein): enables, IEA; IBA; ISO

Genes annotated directly: enables, ISO (8):
- Myl2 (myosin light chain 2)
- Mtss1 (MTSS I-BAR domain containing 1)
- Mrtfa (myocardin related transcription factor A)
- Nos3 (nitric oxide synthase 3)
- Lmod2 (leiomodin 2)
- Twf2 (twinfilin actin-binding protein 2)
- Pfn1 (profilin 1)
- Lima1

Genes annotated directly: enables, IEA; ISO (6):
Coro1a, Lmod3, Mtss2, Myl3, Pfn2, Pknox2

Genes annotated directly: enables, IEA; IBA (5):
Tmsb15a, Tmsb4xl2, AABR07029741.3, LOC120094392, Tmsb10l2

GO term: actin monomer binding
Binding to monomeric actin, also known as G-actin.
Identifier: GO:0003785
Synonyms: G actin binding
Parent terms: is a actin binding
